GO term: plant cell papilla
Species: Arabidopsis thaliana
Database: Gene Ontology annotations
Description: A cell projection that is a short, rounded projection from a plant epidermal cell.
Identifier: GO:0090395
Parent terms: is a cell projection
Child terms with annotated genes: stigma papilla (2)
Aspect: cellular component
Evidence codes: IDA direct assay

Genes annotated directly (1):
- PLDDELTA (phospholipase D delta): located in, IDA PMID:31597687

Further genes annotated to more specific terms (2):
ckl7, STK
